# positive regulation of thymocyte migration (GO:2000412)

Organism: Mus musculus
Source: miEAA, GO Annotations indirect mature

microRNAs (3):
mmu-miR-202-3p, mmu-miR-3112-5p, mmu-miR-376b-3p
